# plasma membrane raft assembly (GO:0044854)

Organism: Mus musculus
Source: miEAA, GO Annotations indirect mature

microRNAs (4):
mmu-miR-1903, mmu-miR-207, mmu-miR-340-5p, mmu-miR-362-5p
